# temozolomide

Organism: Homo sapiens
Source: DSigDB
Evidence: PubChem bioassay activity

Targets (1):
- PABPC1 (poly(A) binding protein cytoplasmic 1)
